Organism: Homo sapiens
Source: Harmonizome dataset Phosphosite Textmining Biological Term Annotations
Set type: biological term
Association: protein-biological term associations by occurrence of biological term in abstracts of publications describing phosphosite on protein
Measurement: association by text-mining

Genes (80):
- SRC (SRC proto-oncogene, non-receptor tyrosine kinase)
- RPS6KA3 (ribosomal protein S6 kinase A3)
- RPS6 (ribosomal protein S6)
- WNK1 (WNK lysine deficient protein kinase 1)
- GPI (glucose-6-phosphate isomerase)
- RPS6KA5 (ribosomal protein S6 kinase A5)
- CYCS (cytochrome c, somatic)
- RARA (retinoic acid receptor alpha)
- PRKAB1 (protein kinase AMP-activated non-catalytic subunit beta 1)
- PRKAA2 (protein kinase AMP-activated catalytic subunit alpha 2)
- GCH1 (GTP cyclohydrolase 1)
- PTK2 (protein tyrosine kinase 2)
- CNGA1 (cyclic nucleotide gated channel subunit alpha 1)
- ACACA (acetyl-CoA carboxylase alpha)
- EPHA3 (EPH receptor A3)
- CDKN1B (cyclin dependent kinase inhibitor 1B)
- DGKG (diacylglycerol kinase gamma)
- GRIN1 (glutamate ionotropic receptor NMDA type subunit 1)
- COX5B (cytochrome c oxidase subunit 5B)
- PPP1R2 (protein phosphatase 1 regulatory inhibitor subunit 2)
- DYNLL1 (dynein light chain LC8-type 1)
- MAPK1 (mitogen-activated protein kinase 1)
- RPS6KB1 (ribosomal protein S6 kinase B1)
- PIN1 (peptidylprolyl cis/trans isomerase, NIMA-interacting 1)
- RIPK1 (receptor interacting serine/threonine kinase 1)
- PLEK (pleckstrin)
- RAF1 (Raf-1 proto-oncogene, serine/threonine kinase)
- PRKCD (protein kinase C delta)
- MT-CO2 (mitochondrially encoded cytochrome c oxidase II)
- EIF4EBP1 (eukaryotic translation initiation factor 4E binding protein 1)
- PLK1 (polo like kinase 1)
- TP53 (tumor protein p53)
- LYN (LYN proto-oncogene, Src family tyrosine kinase)
- GORASP1 (golgi reassembly stacking protein 1)
- COX4I1 (cytochrome c oxidase subunit 4I1)
- PKLR (pyruvate kinase L/R)
- CAD (carbamoyl-phosphate synthetase 2, aspartate transcarbamylase, and dihydroorotase)
- ACHE (acetylcholinesterase (Yt blood group))
- AKT1 (AKT serine/threonine kinase 1)
- BRAF (B-Raf proto-oncogene, serine/threonine kinase)
- NPR1 (natriuretic peptide receptor 1)
- AKT1S1 (AKT1 substrate 1)
- BPGM (bisphosphoglycerate mutase)
- ITPR1 (inositol 1,4,5-trisphosphate receptor type 1)
- PDE5A (phosphodiesterase 5A)
- MTHFR (methylenetetrahydrofolate reductase)
- PFKFB2 (6-phosphofructo-2-kinase/fructose-2,6-biphosphatase 2)
- MDM2 (MDM2 proto-oncogene)
- NTRK1 (neurotrophic receptor tyrosine kinase 1)
- MAPK14 (mitogen-activated protein kinase 14)
- PDPK1 (3-phosphoinositide dependent protein kinase 1)
- CHRM2 (cholinergic receptor muscarinic 2)
- MTOR (mechanistic target of rapamycin kinase)
- EGFR (epidermal growth factor receptor)
- NEK2 (NIMA related kinase 2)
- PYGM (glycogen phosphorylase, muscle associated)
- CNN1 (calponin 1)
- PDE6G (phosphodiesterase 6G)
- NOS3 (nitric oxide synthase 3)
- GSK3B (glycogen synthase kinase 3 beta)
- CRK (CRK proto-oncogene, adaptor protein)
- PHKB (phosphorylase kinase regulatory subunit beta)
- MAPK3 (mitogen-activated protein kinase 3)
- COX7C (cytochrome c oxidase subunit 7C)
- COX5A (cytochrome c oxidase subunit 5A)
- PRKCE (protein kinase C epsilon)
- ESR1 (estrogen receptor 1)
- SAMHD1 (SAM and HD domain containing deoxynucleoside triphosphate triphosphohydrolase 1)
- ABL1 (ABL proto-oncogene 1, non-receptor tyrosine kinase)
- AKAP9 (A-kinase anchoring protein 9)
- PRKAA1 (protein kinase AMP-activated catalytic subunit alpha 1)
- PFKFB3 (6-phosphofructo-2-kinase/fructose-2,6-biphosphatase 3)
- MAP2K1 (mitogen-activated protein kinase kinase 1)
- FYN (FYN proto-oncogene, Src family tyrosine kinase)
- AURKA (aurora kinase A)
- CASR (calcium sensing receptor)
- GABRG2 (gamma-aminobutyric acid type A receptor subunit gamma2)
- PAK2 (p21 (RAC1) activated kinase 2)
- GYS1 (glycogen synthase 1)
- PKN2 (protein kinase N2)

Set: allosteric
